# polarity specification of proximal/distal axis (GO:0010085)

Organism: Mus musculus
Source: miEAA, GO Annotations indirect mature

microRNAs (4):
- mmu-miR-466f-3p
- mmu-miR-466n-3p
- mmu-miR-467f
- mmu-miR-669m-3p
